GOBP_WNT_SIGNALING_PATHWAY_PLANAR_CELL_POLARITY_PATHWAY
Homo sapiens, MSigDB 2026.2.Hs, GO biological process

Wnt signaling pathway, planar cell polarity pathway

Exact source: GO:0060071

Members (38):
- ARHGEF19 (Rho guanine nucleotide exchange factor 19)
- CDC42 (cell division cycle 42)
- CELSR1 (cadherin EGF LAG seven-pass G-type receptor 1)
- CELSR2 (cadherin EGF LAG seven-pass G-type receptor 2)
- CELSR3 (cadherin EGF LAG seven-pass G-type receptor 3)
- DAAM1 (dishevelled associated activator of morphogenesis 1)
- DAB2 (DAB adaptor protein 2)
- DACT1 (dishevelled binding antagonist of beta catenin 1)
- DKK1 (dickkopf Wnt signaling pathway inhibitor 1)
- DVL1 (dishevelled segment polarity protein 1)
- DVL2 (dishevelled segment polarity protein 2)
- DVL3 (dishevelled segment polarity protein 3)
- FZD2 (frizzled class receptor 2)
- FZD3 (frizzled class receptor 3)
- FZD6 (frizzled class receptor 6)
- FZD7 (frizzled class receptor 7)
- MAGI2 (membrane associated guanylate kinase, WW and PDZ domain containing 2)
- MLLT3 (MLLT3 super elongation complex subunit)
- NKD1 (NKD inhibitor of Wnt signaling pathway 1)
- NPHP3 (nephrocystin 3)
- PLEKHA4 (pleckstrin homology domain containing A4)
- PRICKLE1 (prickle planar cell polarity protein 1)
- PRICKLE2 (prickle planar cell polarity protein 2)
- RAC1 (Rac family small GTPase 1)
- RHOA (ras homolog family member A)
- RSPO3 (R-spondin 3)
- RYK (receptor like tyrosine kinase)
- SMURF1 (SMAD specific E3 ubiquitin protein ligase 1)
- SMURF2 (SMAD specific E3 ubiquitin protein ligase 2)
- SPEF1 (sperm flagellar and cilia associated 1)
- TIAM1 (TIAM Rac1 associated GEF 1)
- VANGL1 (VANGL planar cell polarity protein 1)
- VANGL2 (VANGL planar cell polarity protein 2)
- WNT11 (Wnt family member 11)
- WNT5A (Wnt family member 5A)
- WNT7A (Wnt family member 7A)
- WNT7B (Wnt family member 7B)
- ZNRF3 (zinc and ring finger 3)
